# Indirubin-3-acetoxime

Organism: Homo sapiens
Source: Probes & Drugs

Targets (7):
- CDK5 (cyclin dependent kinase 5): biochemical pActivity 6.16
- AURKA (aurora kinase A): biochemical pActivity 5.64
- GSK3B (glycogen synthase kinase 3 beta): biochemical pActivity 6.7
- AURKB (aurora kinase B): biochemical pActivity 5.68
- AURKC (aurora kinase C): biochemical pActivity 6.16
- CDK5R1 (cyclin dependent kinase 5 regulatory subunit 1): biochemical pActivity 6.16
- GSK3A (glycogen synthase kinase 3 alpha): biochemical pActivity 6.7
